Gene list: sar1b
Organism: Homo sapiens
Source: Harmonizome dataset GeneRIF Biological Term Annotations
Set type: biological term
Association: gene-biological term associations from literature-supported statements describing functions of genes
Measurement: association by literature curation
secretion associated, Ras related GTPase 1B. The protein encoded by this gene is a small GTPase that acts as a homodimer. The encoded protein is activated by the guanine nucleotide exchange factor PREB and is involved in protein transport from the endoplasmic reticulum to the Golgi. This protein is part of the COPII coat complex. Defects in this gene are a cause of chylomicron retention disease (CMRD), also known as Anderson disease (ANDD). Two transcript variants encoding the same protein have been found for this gene. [provided by RefSeq, Mar 2010] (NCBI Entrez Gene Database, 51128)

Genes (3):
SAR1A, SAR1B, SREBF1
